WP51 Regulation of Actin Cytoskeleton
Homo sapiens, miEAA, miRWalk Pathways mature

microRNAs (175):
hsa-miR-193a-3p, hsa-miR-155-5p, hsa-miR-142-3p, hsa-miR-196a-5p, hsa-miR-3176, hsa-miR-423-5p, hsa-miR-30a-5p, hsa-miR-204-5p, hsa-miR-130b-5p, hsa-miR-186-5p, hsa-miR-145-5p, hsa-miR-652-3p, hsa-miR-181c-5p, hsa-miR-455-3p, hsa-miR-146a-5p, hsa-miR-99b-5p, hsa-miR-940, hsa-miR-183-5p, hsa-miR-661, hsa-miR-137-3p, hsa-miR-34a-5p, hsa-miR-21-5p, hsa-let-7e-5p, hsa-miR-200b-3p, hsa-miR-9-5p,
hsa-let-7c-5p, hsa-miR-608, hsa-miR-20a-5p, hsa-miR-769-3p, hsa-miR-200c-3p, hsa-miR-133b, hsa-miR-93-5p, hsa-miR-433-3p, hsa-miR-1226-3p, hsa-miR-877-3p, hsa-miR-584-5p, hsa-miR-346, hsa-miR-328-3p, hsa-miR-29a-3p, hsa-miR-320b, hsa-miR-32-5p, hsa-miR-24-3p, hsa-miR-1307-3p, hsa-miR-644a, hsa-miR-622, hsa-miR-15b-5p, hsa-miR-10a-5p, hsa-miR-769-5p, hsa-miR-377-3p, hsa-miR-146b-3p,
hsa-miR-221-3p, hsa-miR-107, hsa-miR-505-3p, hsa-miR-193b-3p, hsa-miR-484, hsa-miR-483-5p, hsa-miR-23b-3p, hsa-let-7b-5p, hsa-miR-615-3p, hsa-miR-877-5p, hsa-miR-210-3p, hsa-miR-766-3p, hsa-miR-1295a, hsa-miR-132-3p, hsa-miR-93-3p, hsa-miR-425-5p, hsa-miR-192-5p, hsa-miR-140-5p, hsa-miR-122-5p, hsa-miR-135a-5p, hsa-miR-125b-5p, hsa-miR-124-3p, hsa-miR-125a-5p, hsa-miR-335-5p, hsa-miR-324-3p,
hsa-miR-1229-3p, hsa-miR-100-5p, hsa-mir-31, hsa-miR-7-5p, hsa-miR-23a-3p, hsa-miR-1227-3p, hsa-miR-342-3p, hsa-miR-26a-5p, hsa-miR-92b-3p, hsa-miR-138-5p, hsa-miR-19b-3p, hsa-miR-320a-3p, hsa-miR-135b-5p, hsa-miR-28-5p, hsa-miR-99a-5p, hsa-miR-26b-5p, hsa-miR-195-5p, hsa-miR-199a-3p, hsa-miR-373-3p, hsa-miR-129-1-3p, hsa-miR-181b-5p, hsa-miR-146b-5p, hsa-miR-1260b, hsa-miR-1303, hsa-miR-224-5p,
hsa-miR-106a-5p, hsa-miR-378a-3p, hsa-miR-30c-5p, hsa-miR-296-3p, hsa-miR-331-3p, hsa-miR-941, hsa-miR-376a-3p, hsa-miR-25-3p, hsa-miR-424-5p, hsa-miR-10b-5p, hsa-miR-542-5p, hsa-miR-106b-3p, hsa-miR-128-3p, hsa-miR-18a-5p, hsa-miR-30b-5p, hsa-miR-31-5p, hsa-miR-181a-5p, hsa-miR-19b-1-5p, hsa-miR-215-5p, hsa-miR-197-3p, hsa-miR-378a-5p, hsa-miR-27a-3p, hsa-miR-31-3p, hsa-miR-375-3p, hsa-miR-497-5p,
hsa-let-7i-5p, hsa-miR-16-5p, hsa-miR-559, hsa-miR-29c-3p, hsa-miR-194-5p, hsa-miR-22-3p, hsa-miR-133a-3p, hsa-miR-99b-3p, hsa-miR-1224-5p, hsa-miR-218-5p, hsa-miR-301b-3p, hsa-miR-18b-5p, hsa-miR-15a-5p, hsa-miR-101-3p, hsa-miR-500a-3p, hsa-miR-103a-3p, hsa-miR-744-5p, hsa-miR-106b-5p, hsa-miR-143-3p, hsa-let-7a-5p, hsa-miR-326, hsa-miR-216a-5p, hsa-miR-185-5p, hsa-miR-98-5p, hsa-miR-126-3p,
hsa-let-7d-5p, hsa-miR-320c, hsa-miR-92a-3p, hsa-miR-324-5p, hsa-miR-182-5p, hsa-miR-935, hsa-miR-1-3p, hsa-miR-222-3p, hsa-miR-17-5p, hsa-miR-1180-3p, hsa-miR-148a-3p, hsa-miR-29b-3p, hsa-miR-503-5p, hsa-miR-217-5p, hsa-miR-30c-2-3p, hsa-miR-18a-3p, hsa-miR-1301-3p, hsa-miR-96-5p, hsa-miR-191-5p, hsa-miR-361-5p, hsa-miR-330-3p, hsa-miR-148b-3p, hsa-let-7g-5p, hsa-miR-423-3p, hsa-miR-149-5p
